# negative regulation of DNA catabolic process

Organism: Mus musculus
Source: Gene Ontology annotations
Aspect: biological process
Evidence codes: ISO sequence orthology

Any process that stops, prevents or reduces the frequency, rate or extent of DNA catabolic process.

Genes annotated directly (1):
- Rgn (regucalcin): involved in, ISO

Further genes annotated to more specific terms (3):
- Dffa (DNA fragmentation factor, alpha subunit)
- Dffb (DNA fragmentation factor, beta subunit)
- Nmnat1 (nicotinamide nucleotide adenylyltransferase 1)

Identifier: GO:1903625
Synonyms: down regulation of DNA breakdown; down regulation of DNA catabolic process; down regulation of DNA catabolism; down regulation of DNA degradation; down-regulation of DNA breakdown; down-regulation of DNA catabolic process
Parent terms: is a negative regulation of catabolic process; is a negative regulation of DNA metabolic process; is a regulation of DNA catabolic process
Regulates: negatively regulates DNA catabolic process
Child terms with annotated genes: negative regulation of apoptotic DNA fragmentation (3)
